# decreased aconitate hydratase activity

Organism: Schizosaccharomyces pombe
Source: PomBase single-locus phenotype annotations

A molecular function phenotype in which the observed rate of aconitate hydratase (also known as aconitase) activity is decreased.

Genes whose perturbation gives this phenotype (6):
- pgr1 (glutathione reductase Pgr1;glutathione-disulfide reductase Pgr1): pgr1+ (wild_type, Knockdown, Enzyme assay data) PMID:16950927
- fxn1 (frataxin): fxn1delta (deletion, Enzyme assay data) PMID:23115244
- grx5 (monothiol glutaredoxin Grx5): grx5delta (deletion, Enzyme assay data) PMID:20085751
- gpx1 (H2O2 scavenger glutathione peroxidase Gpx1): gpx1delta (deletion, Enzyme assay data) PMID:18162174
- yta12 (m-AAA protease Yta12): yta12delta (deletion, Enzyme assay data) PMID:21354177
- lys2 (homoaconitate hydratase Lys2): lys2-97 (unknown, Not assayed or wild type, Enzyme assay data) PMID:3142867

Identifier: FYPO:0002008
Synonyms: decreased aconitase activity; reduced aconitate hydratase activity
Parent terms: is a decreased catalytic activity; is a abnormal aconitate hydratase activity
